Organism: Homo sapiens
Source: GenCC gene-disease validity submissions

Genes (1):
- SOS2 (SOS Ras/Rho guanine nucleotide exchange factor 2): definitive (autosomal dominant, Ambry Genetics); strong (autosomal dominant, Genomics England PanelApp) PMID:25795793 PMID:26173643; strong (autosomal dominant, Labcorp Genetics (formerly Invitae)) PMID:25795793 PMID:26173643; strong (autosomal dominant, PanelApp Australia) PMID:25795793 PMID:26173643; 1 more

Disease: Noonan syndrome 9
Identifier: MONDO:0014691
